# hsa-miR-4634

Organism: Homo sapiens
Source: Enrichr library miRTarBase 2017
Set type: experimentally supported targets of a microRNA
Resource: http://mirtarbase.mbc.nctu.edu.tw/

Genes (42):
- AGO3 (argonaute RISC catalytic component 3)
- BAZ2A (bromodomain adjacent to zinc finger domain 2A)
- BORCS7 (BLOC-1 related complex subunit 7)
- CDC14B (cell division cycle 14B)
- COPA (coat protein complex I subunit alpha)
- COX20 (cytochrome c oxidase assembly factor COX20)
- CRISPLD2 (cysteine rich secretory protein LCCL domain containing 2)
- CXorf38 (chromosome X open reading frame 38)
- FAM120AOS (family with sequence similarity 120 member A opposite strand)
- FEM1A (fem-1 homolog A)
- GABPAP1 (GABPA pseudogene 1)
- GPR161 (G protein-coupled receptor 161)
- HJURP (Holliday junction recognition protein)
- HOXB8 (homeobox B8)
- IDS (iduronate 2-sulfatase)
- KDM5A (lysine demethylase 5A)
- LRP10 (LDL receptor related protein 10)
- LRRC1 (leucine rich repeat containing 1)
- MKNK2 (MAPK interacting serine/threonine kinase 2)
- MYCBP (MYC binding protein)
- NFE2L1 (NFE2 like bZIP transcription factor 1)
- POLK (DNA polymerase kappa)
- POM121L7P (POM121 transmembrane nucleoporin like 7 pseudogene)
- PRPF38A (pre-mRNA processing factor 38A)
- QSOX1 (quiescin sulfhydryl oxidase 1)
- RAX (retina and anterior neural fold homeobox)
- REXO2 (RNA exonuclease 2)
- RNF157 (ring finger protein 157)
- RNF222 (ring finger protein 222)
- RSPH3 (radial spoke head 3)
- SAR1A (secretion associated Ras related GTPase 1A)
- SBNO1 (strawberry notch homolog 1)
- SFN (stratifin)
- SLC9A3 (solute carrier family 9 member A3)
- SMYD4 (SET and MYND domain containing 4)
- SNX22 (sorting nexin 22)
- TUBD1 (tubulin delta 1)
- UEVLD (UEV and lactate/malate dehyrogenase domains)
- VAV3 (vav guanine nucleotide exchange factor 3)
- VPS41 (VPS41 subunit of HOPS complex)
- ZNF101 (zinc finger protein 101)
- ZNF431 (zinc finger protein 431)
